Set: LINC01998
Species: Homo sapiens
Database: Enrichr library lncHUB lncRNA Co-Expression
Set type: genes whose expression correlates most with the named gene across public RNA-seq samples
Resource: https://amp.pharm.mssm.edu/lnchub/

Genes (100):
ADCY2, ADCY8, ADCYAP1R1, AHCYL1, ALDOC, AMER2, APBA2, APC, APC2, ARHGEF4, ATP1A2, ATP1B2, B3GAT2, BAALC, BEND6, CACNG7, CADM2, CADM4, CDH20, CERS1, CTNND2, DAAM2, DCLK2, DENND5A, DIPK1C,
DTNA, ENHO, FAM107A, FAM181B, FEZ1, FGF1, FMN2, FRMPD3, FUT9, GDF1, GFAP, GNA12, GPM6A, GPM6B, GPR75, GPRC5B, GRIA1, GRIK4, HEPACAM, HEPN1, IL17D, IQCJ-SCHIP1, IQCK, JAM2, KCNJ10,
KCNN3, KIF1B, KLHL32, LIX1, LLGL1, LSAMP, LUZP2, MAP4, MIR9-1HG, MLC1, MRO, MTSS2, NCAM1, NDRG2, NIM1K, NKAIN3, NKAIN4, NTRK2, NTSR2, P2RY12, PCYT1B, PEA15, PFN2, PLEKHB1, PMP2,
PPP2R2B, QKI, RAB41, RFTN2, RFX4, RGMA, RND2, SALL2, SCD5, SCHIP1, SCRG1, SFXN5, SH3GL2, SLC1A3, SLC25A53, SLCO1C1, SMOX, SNN, SPARCL1, SYT11, THRA, TMOD2, TSC22D4, TTYH1, WASF3
